core-binding factor complex
Xenopus laevis, Gene Ontology annotations

A heterodimeric transcription factor complex that contains an alpha subunit (Runx1, Runx2 or Runx3 in human) that binds DNA and a non-DNA-binding beta subunit (CBFbeta), and binds to a consensus sequence 5'-YGYGGTY-3' found in several enhancers and promoters; the beta subunit enhances the DNA binding of the alpha subunit.

Identifier: GO:0016513
Synonyms: CBF complex
Parent terms: is a RNA polymerase II transcription regulator complex
Aspect: cellular component
Evidence codes: IEA electronic annotation

Genes annotated directly (2):
- runx1.S (RUNX family transcription factor 1 S homeolog): part of, IEA
- runx1.L (RUNX family transcription factor 1 L homeolog): part of, IEA
